# cellular response to hydrogen peroxide (GO:0070301)

Organism: Saccharomyces cerevisiae
Source: YeastEnrichr library GO Biological Process 2018
Set type: genes annotated to a Gene Ontology biological process

Genes (10):
HSP30, TPS1, MDL2, RSC9, NCL1, DDR2, FLO1, MSN2, IRA2, MSN4
